Gene set: High Altitude Pulmonary Edema
Species: Homo sapiens
Database: Harmonizome dataset DisGeNET Gene-Disease Associations
Link: https://www.disgenet.org/browser/0/1/0/C0340100
Set type: disease
Association: gene-disease associations curated from genetic association studies
Measurement: genetic association by data aggregation from genome-wide association and other genetic association studies

Genes (54):
IL4 GSTP1 CFTR HSPA1A HMOX1 GNB3 MFN2 ACVRL1 SLC6A4 MT-ND2 EDNRA BMPR2 IL1R1 ADRB2 ACYP2 POTEF HSPA1B TIMP3 CYP11B2 REN SERPINE1 RTEL1 APLN IL6 MT-ND5
ACE VEGFA HSPA1L TH BMP2 GUCY1A1 CYBA HSPA4 NR3C1 EPAS1 SFTPA1 AGTR1 MT-ATP6 HIF1A ACTB DNM1L NFYC VWF NOS3 MT-ND3 GAPDH EDN1 EGLN1 SULT1A1 FIS1
NR3C2 IL1R2 SFTPA2 AGT
